Kinase: CAMK1A/Camk1
Species: Rattus norvegicus
Database: PTMsigDB
Category: kinase substrate sites curated by PhosphoSitePlus

Substrates and sites (6):
- Camkk1 (calcium/calmodulin-dependent protein kinase kinase 1): T108
- Creb1 (cAMP responsive element binding protein 1): S133
- Hmgcr (3-hydroxy-3-methylglutaryl-CoA reductase): S871
- Nos1 (nitric oxide synthase 1): S741
- Numbl (NUMB-like, endocytic adaptor protein): S305
- Syn1 (synapsin I): S9
